GO term: alpha1-adrenergic receptor activity
Species: Gallus gallus
Database: Gene Ontology annotations
Description: Combining with epinephrine or norepinephrine to initiate a change in cell activity via activation of a G protein, with pharmacological characteristics of alpha1-adrenergic receptors; the activity involves transmitting the signal to the Gq alpha subunit of a heterotrimeric G protein.
Identifier: GO:0004937
Synonyms: alpha1 adrenoceptor
Parent terms: is a alpha-adrenergic receptor activity
Aspect: molecular function
Evidence codes: IBA biological aspect of ancestor; IEA electronic annotation

Genes annotated directly (3):
- A0A8V0Z6Z5: enables, IEA; IBA
- ADRA1B (adrenoceptor alpha 1B): enables, IEA; IBA
- ADRA1D (adrenoceptor alpha 1D): enables, IEA; IBA
